# branch elongation of an epithelium

Organism: Mus musculus
Source: miEAA, miRPathDB GO Biological process mature

microRNAs (12):
- mmu-miR-135a-5p
- mmu-miR-532-5p
- mmu-miR-511-5p
- mmu-miR-582-5p
- mmu-miR-23b-3p
- mmu-miR-449b
- mmu-miR-135b-5p
- mmu-miR-34c-5p
- mmu-miR-449c-5p
- mmu-miR-34a-5p
- mmu-miR-23a-3p
- mmu-miR-449a-5p
